Organism: Homo sapiens
Source: Harmonizome dataset Sanger Dependency Map Cancer Cell Line Proteomics
Set type: cell line
Association: gene-cell line associations by differential expression of genes across cell lines
Measurement: protein expression by mass spectrometry

Higher abundance (99):
- RAB35 (RAB35, member RAS oncogene family)
- BCL7B (BAF chromatin remodeling complex subunit BCL7B)
- CENPQ (centromere protein Q)
- ANAPC7 (anaphase promoting complex subunit 7)
- ATP2B3 (ATPase plasma membrane Ca2+ transporting 3)
- GCLC (glutamate-cysteine ligase catalytic subunit)
- EPHX1 (epoxide hydrolase 1)
- SHROOM3 (shroom family member 3)
- IFIT5 (interferon induced protein with tetratricopeptide repeats 5)
- YRDC (yrdC N6-threonylcarbamoyltransferase domain containing)
- HOXB1 (homeobox B1)
- ATP2B4 (ATPase plasma membrane Ca2+ transporting 4)
- ITGA5 (integrin subunit alpha 5)
- EXOSC3 (exosome component 3)
- SUN5 (Sad1 and UNC84 domain containing 5)
- NFIC (nuclear factor I C)
- PCDH7 (protocadherin 7)
- EML3 (EMAP like 3)
- LRWD1 (leucine rich repeats and WD repeat domain containing 1)
- LOC105375357
- TADA2B (transcriptional adaptor 2B)
- CD36 (CD36 molecule (CD36 blood group))
- B2M (beta-2-microglobulin)
- TRA2A (transformer 2 alpha homolog)
- KHDRBS1 (KH RNA binding domain containing, signal transduction associated 1)
- RAB8B (RAB8B, member RAS oncogene family)
- FLOT1 (flotillin 1)
- TRAPPC1 (trafficking protein particle complex subunit 1)
- MPPE1 (metallophosphoesterase 1)
- CRABP1 (cellular retinoic acid binding protein 1)
- ASB7 (ankyrin repeat and SOCS box containing 7)
- TNPO2 (transportin 2)
- SLC1A5 (solute carrier family 1 member 5)
- BST2 (bone marrow stromal cell antigen 2)
- PPP2R1B (protein phosphatase 2 scaffold subunit Abeta)
- SPANXB1 (SPANX family member B1)
- RBM7 (RNA binding motif protein 7)
- SFI1 (SFI1 centrin binding protein)
- NIPBL (NIPBL cohesin loading factor)
- CDKAL1 (CDKAL1 threonylcarbamoyladenosine tRNA methylthiotransferase)
- UNC13D (unc-13 homolog D)
- MIS18A (MIS18 kinetochore protein A)
- CD81 (CD81 molecule)
- OLFM4 (olfactomedin 4)
- GPC1 (glypican 1)
- TAF12 (TATA-box binding protein associated factor 12)
- DNASE1L1 (deoxyribonuclease 1 like 1)
- MAPK14 (mitogen-activated protein kinase 14)
- SCAF11 (SR-related CTD associated factor 11)
- ZNF281 (zinc finger protein 281)
- LRIF1 (ligand dependent nuclear receptor interacting factor 1)
- ZCCHC8 (zinc finger CCHC-type containing 8)
- MYO6 (myosin VI)
- KANK2 (KN motif and ankyrin repeat domains 2)
- ISY1 (ISY1 spliceosome associated protein)
- EPB41L3 (erythrocyte membrane protein band 4.1 like 3)
- PABPN1 (poly(A) binding protein nuclear 1)
- SHKBP1 (SH3KBP1 binding protein 1)
- LOC105369582
- ANKRD30B (ankyrin repeat domain 30B)
- CCDC117 (coiled-coil domain containing 117)
- PRR12 (proline rich 12)
- TP53I11 (tumor protein p53 inducible protein 11)
- EEF1E1 (eukaryotic translation elongation factor 1 epsilon 1)
- CDC5L (cell division cycle 5 like)
- ZMYND8 (zinc finger MYND-type containing 8)
- DRC11 (dynein regulatory complex subunit 11)
- MATR3 (matrin 3)
- UBA5 (ubiquitin like modifier activating enzyme 5)
- LRRC7 (leucine rich repeat containing 7)
- FLOT2 (flotillin 2)
- SF3A2 (splicing factor 3a subunit 2)
- IFITM3 (interferon induced transmembrane protein 3)
- SLC6A16 (solute carrier family 6 member 16)
- FRRS1 (ferric chelate reductase 1)
- PEX19 (peroxisomal biogenesis factor 19)
- BMP2K (BMP2 inducible kinase)
- SLC27A2 (solute carrier family 27 member 2)
- PTBP1 (polypyrimidine tract binding protein 1)
- SNTB2 (syntrophin beta 2)
- CSTF3 (cleavage stimulation factor subunit 3)
- PHF3 (PHD finger protein 3)
- PVR (PVR cell adhesion molecule)
- VCAN (versican)
- DENND2A (DENN domain containing 2A)
- HLA-G (major histocompatibility complex, class I, G)
- THOC2 (THO complex subunit 2)
- CNOT3 (CCR4-NOT transcription complex subunit 3)
- HIP1 (huntingtin interacting protein 1)
- EP400 (E1A binding protein p400)
- FILIP1L (filamin A interacting protein 1 like)
- SLC25A46 (solute carrier family 25 member 46)
- EXOC1 (exocyst complex component 1)
- HMGCS1 (3-hydroxy-3-methylglutaryl-CoA synthase 1)
- MYO7A (myosin VIIA)
- ALMS1 (ALMS1 centrosome and basal body associated protein)
- RAB23 (RAB23, member RAS oncogene family)
- SLC38A2 (solute carrier family 38 member 2)
- BIRC6 (baculoviral IAP repeat containing 6)

Lower abundance (99):
PTRH1 MFN2 ERI1 SCAF8 EDC3 GINS2 KIF2C KLHL40 ABCB10 TIMMDC1 UFC1 TSLIG3B RNMT NAA50 AAMP SORL1 PIH1D1 HSPD1 NRBF2 NCAPD2 PRKRA MIR3179-1 PDF PARN PPME1
DRG1 GTF2F2 PRMT1 PABPC4 XRN1 DCP1A NUDT16L1 GEMIN5 GTPBP10 IPO4 WDR77 MEX3B UBE2R2 POLD1 UBE2G2 TIMM13 MOB4 IRF9 KCMF1 ALDH1A3 THOP1 OSBP2 NFXL1 LRRC20 CEACAM1
TRAPPC8 MMP3 PCMT1 IRF2BP2 PFKL NQO2 DDX6 IFI27 MTA3 DTYMK STRN NR2C2AP EIF1AY APLP2 MESTP1 MYO1E TCN1 AP3D1 SRBD1 XPNPEP3 IL13RA1 IDE VPS16 DHPS BSDC1
WNT9A EIF2B3 COA4 HSP90AA1 GHITM GBF1 HAUS8 STRN3 PLEKHF2 SART3 RNF20 CNOT1 PABPC3 MUL1 B4GALT1 GTF2B REPS1 CLMN RPS15 BLTP3A D2HGDH PPP6C ZNF622 APOM

Gene list: TCCSUP
cell line derived from Bladder Carcinoma Tumour (Cell Model Passports, SIDM01190)
Link: https://cellmodelpassports.sanger.ac.uk/passports/SIDM01190
